Organism: Homo sapiens
Source: ChEA3 tissue library, heart
Content: genes co-expressed with the factor in samples of this tissue

Co-expressed genes (300):
ATPAF1 VDAC1 TIMM21 UQCRC2 MYOZ2 CNBP PDHA1 TRIM69 DLD SUCLG2 AUH PLPBP ECI2 GHITM SDHB OXCT1 EPM2A GOT1 NIPSNAP2 DLAT IDH3A ISCA1 HIGD1A NUDT16 SLC25A4
RRAGD GOT2 MPC1 MYZAP RMDN1 NDUFAF4 PCCB CASQ2 OSBPL1A HIBADH CFL2 NDUFS1 NDUFA10 COX10 FH CKMT2 SDHA SGCG FABP3 NDUFA12 EIF4E3 AIG1 CS NDUFS2 LMOD2
LDHB ALAS1 PGM5 CLYBL DUSP3 VWC2 NDUFB5 PHYH MRPS18B ATP5F1A AKAP1 RGN SLAIN2 MPC2 NPY6RP SMPX CUL4A UBE2D4 KIFBP MTRES1 CYP2J2 TIMMDC1 PDHB BCO2 SMYD2
UQCRFS1 TRAK1 DDO ACAA2 ASB8 VDAC2 PCMT1 PCCA NFS1 PTGR2 NDUFA6 ACADSB MMUT TYRP1 C1orf21 COQ6 LRRC39 HSPA9 ATP5PB CHCHD4 NDUFA5 COBL AK3 NDUFA9 NDUFB9
FXN PARM1 PFKM ATP5F1C ATP5PO HSD17B4 CYCS FBXO40 SUCLG1 MICU2 MFN2 RTN4IP1 COPS4 BABAM2 ADI1 MRPS35 SBDS HCCS HADHA MLIP EXOG KCTD9 NNT AKAP19 DYNLL2
RILPL1 SRL SYNPO2L FBXO3 MRPS27 AS3MT MDH1 AMIGO1 TECRL SCHIP1 PTGR3 LMOD3 FASTKD2 GRPEL1 FASTKD5 TSPAN12 CIPC DDX1 TOMM40L ETFA DUSP22 WI2-1896O14.1 RPL3L LYRM2 CISD1
NDUFAF7 HADHB NDUFAF6 RPRD1B RAB6B COQ3 NDUFB3 BDH1 ANAPC16 TMLHE RAB4A NDUFC1 GYG1 ATP6V1D ACAT1 TMEM242 YAF2 FITM2 MLX NDUFAF1 GPD1L MOAP1 KPNA4 MOCS2 NDUFB10
DCAF8 QRSL1 APOO ASAH1 RD3L HSDL2 RAB9B ABHD10 HTATSF1 BZW2 ARMH3 ATP5PF VLDLR ATAD1 COPS5 MAPDA KBTBD12 ETFRF1 SCN2B MRPL16 REEP5 PPP2R5A PIP5K1B WWP1 FAM47E-STBD1
RCAN2 ATG14 BBS2 KLHL7 NEXN TTC1 RCOR3 PMPCB ACO2 USP13 HSPB8 MAOB SDHD ACSS2 MYOM1 DELE1 SETD3 UBE2G2 LYRM1 TMEM67 FUNDC2 LRRC49 ADPRH SLC2A12 GNPAT
GATB STYXL2 EIF2B5 FARS2 USP46 ATP5F1B SMCO1 EZH1 PPP2CA CLPX HARS2 GTF3A PGAP4 ENAM LONRF2 SLC25A30 VSNL1 NDUFAF5 RNF115 TARS3 CHPT1 ADSS1 TRIM54 RIC8B LIAS
CCSER2 PCYT1A DLST ACAD8 HAX1 UBE2QL1 PALMD FGF1 NIBAN1 MDH2 TMX4 TCAIM CLCN4 AGK RBM18 UQCRH POPDC3 SFXN4 CKM NOAZFP TPMT CSRP3 PDSS2 EIF3K PKIA
MGST3 ADPRHL1 GAB3 TNNC1 GPAT3 OPA1 RNF146 CLIC5 PMP22 CNNM4 TTYH2 CMC4 ADHFE1 PPP1R1C PEBP1 MCCC1 ATP1A2 TOMM70 PRKACA PRDX3 COQ2 SORBS1 SLC41A1 PABIR1 ADAM23

Transcription factor: CHCHD3 (coiled-coil-helix-coiled-coil-helix domain containing 3)
